late endosome membrane
Mus musculus, Gene Ontology annotations

The lipid bilayer surrounding a late endosome.

Identifier: GO:0031902
Parent terms: is a endosome membrane; part of late endosome
Child terms with annotated genes: multivesicular body membrane (27); cytoplasmic side of late endosome membrane (4)
Aspect: cellular component
Evidence codes: EXP inferred from experiment; IBA biological aspect of ancestor; IDA direct assay; IEA electronic annotation; ISO sequence orthology; ISS sequence or structural similarity; NAS non-traceable author statement; TAS traceable author statement

Genes annotated directly (48):
- Mcoln3 (mucolipin 3): located in, EXP PMID:17989217; IEA; ISO
- Vps36 (vacuolar protein sorting 36): is active in, IBA | located in, IEA; ISO
- Slc9a6 (solute carrier family 9 (sodium/hydrogen exchanger), member 6): located in, EXP PMID:24035762; ISS; IEA; ISO
- Irgm1 (immunity-related GTPase family M member 1): located in, EXP PMID:20072621; IEA
- Cd63 (CD63 antigen): located in, EXP PMID:23945142; ISS; IEA; ISO
- Atp10b (ATPase, class V, type 10B): located in, EXP PMID:32172343; IEA; ISO
- Slc31a1 (solute carrier family 31, member 1): located in, EXP PMID:24167251; IEA
- Rab7 (RAB7, member RAS oncogene family): located in, IDA PMID:23708524; ISS; IEA; ISO
- Rab39a (RAB39A, member RAS oncogene family): located in, IDA PMID:31821587; IEA
- Abca5 (ATP-binding cassette, sub-family A member 5): located in, EXP PMID:15870284; IEA
- Slc11a1 (solute carrier family 11 (proton-coupled divalent metal ion transporters), member 1): located in, IDA PMID:9730978; IEA
- Notch1 (notch 1): located in, EXP PMID:22778262; IEA; ISO
- Marchf1 (membrane associated ring-CH-type finger 1): is active in, IBA | located in, IDA PMID:19880452; IEA; ISO
- Pip4p1 (phosphatidylinositol-4,5-bisphosphate 4-phosphatase 1): is active in, IBA | located in, IDA PMID:29378918; IEA; ISO
- Clcn3 (chloride channel, voltage-sensitive 3): located in, EXP PMID:16222710; EXP PMID:28972156; TAS; IDA PMID:16222710; 2 more
- Atp13a4 (ATPase type 13A4): is active in, IBA | located in, IDA PMID:29505581; IEA
- Lamp2 (lysosomal-associated membrane protein 2): is active in, IBA | located in, IDA (part of fibroblast) PMID:21896273; ISO; IEA
- Vti1b (vesicle transport through interaction with t-SNAREs 1B): is active in, IBA; ISO | located in, ISS; IEA; ISO
- Gpr65 (G-protein coupled receptor 65): is active in, ISO | located in, ISS; IEA; ISO
- Nsg1 (neuron specific gene family member 1): located in, EXP PMID:28874679; IEA; ISO
- Tmem106b (transmembrane protein 106B): located in, EXP PMID:23136129; EXP PMID:25066864; IEA; ISO
- Sppl2a (signal peptide peptidase like 2A): located in, IDA (part of fibroblast) PMID:21896273; IEA; ISO
- Pip4p2 (phosphatidylinositol-4,5-bisphosphate 4-phosphatase 2): is active in, IBA | located in, IDA PMID:29378918; IEA; ISO
- Kcnk6 (potassium inwardly-rectifying channel, subfamily K, member 6): located in, EXP PMID:28381826; ISS; IEA; ISO
- Slc1a1 (solute carrier family 1 (neuronal/epithelial high affinity glutamate transporter, system Xag), member 1): located in, EXP PMID:30840898; IEA
- Rnf13 (ring finger protein 13): located in, IDA PMID:19292867; IEA
- Vps4a (vacuolar protein sorting 4A): located in, EXP PMID:12594041; IEA
- Pikfyve (phosphoinositide kinase, FYVE type zinc finger containing): located in, TAS; ISS; IEA; ISO
- Lamtor1 (late endosomal/lysosomal adaptor, MAPK and MTOR activator 1): located in, EXP PMID:19177150; NAS PMID:20381137; IEA; ISS; 1 more
- Pld3 (phospholipase D family member 3): located in, IDA PMID:28128235; IEA; ISO
- Lamtor3 (late endosomal/lysosomal adaptor, MAPK and MTOR activator 3): located in, EXP PMID:15263099; EXP PMID:19177150; NAS PMID:20381137; IEA
- Cln3 (CLN3 lysosomal/endosomal transmembrane protein, battenin): located in, EXP PMID:15588329; IEA
- Vps4b (vacuolar protein sorting 4B): located in, EXP PMID:12594041; IEA
- Lamtor2 (late endosomal/lysosomal adaptor, MAPK and MTOR activator 2): located in, EXP PMID:11266467; EXP PMID:15263099; EXP PMID:19177150; NAS PMID:20381137; 1 more
- Clcn6 (chloride channel, voltage-sensitive 6): located in, EXP PMID:16950870; IEA; ISO
- Lamtor4 (late endosomal/lysosomal adaptor, MAPK and MTOR activator 4): located in, NAS PMID:20381137
- Vps41 (VPS41 HOPS complex subunit): located in, IDA PMID:31194677; ISS; IEA; ISO
- Vamp7 (vesicle-associated membrane protein 7): located in, IEA; ISO; ISS PMID:10459012
- Mreg (melanoregulin): located in, IDA PMID:30174147
- Lamtor5 (late endosomal/lysosomal adaptor, MAPK and MTOR activator 5): located in, NAS PMID:20381137
- H2-Eb1 (histocompatibility 2, class II antigen E beta): is active in, IBA | located in, ISO
- Cyb561a3 (cytochrome b561 family, member A3): located in, IDA PMID:16996694; IEA
- Laptm4a (lysosomal-associated protein transmembrane 4A): located in, ISS; ISO
- Slc11a2 (solute carrier family 11 (proton-coupled divalent metal ion transporters), member 2): located in, EXP PMID:16475818; IEA; ISO
- Atp9a (ATPase, class II, type 9A): located in, EXP PMID:36604604; IEA; ISO
- Rab44 (RAB44, member RAS oncogene family): located in, EXP PMID:28791425; IDA PMID:28791425; IEA
- Abhd6 (abhydrolase domain containing 6): located in, IDA PMID:26491015; IEA
- Ifitm3 (interferon induced transmembrane protein 3): located in, EXP PMID:33270927; IEA; ISO

Genes annotated directly: is active in, IBA (11):
Atp13a5, B2m, Cd68, H2-Aa, H2-Ab1, H2-Ea, H2-Oa, H2-Ob, Lamp3, Lamp5, Marchf8

Genes annotated directly: located in, ISS; IEA; ISO (47):
- Abca3 (ATP-binding cassette, sub-family A member 3)
- Abcb6 (ATP-binding cassette, sub-family B member 6)
- Arl8b (ADP-ribosylation factor-like 8B)
- Atg9a (autophagy related 9A)
- Cdip1 (cell death inducing Trp53 target 1)
- Chmp4b (charged multivesicular body protein 4B)
- Clcn4 (chloride channel, voltage-sensitive 4)
- Dysf (dysferlin)
- Elapor1 (endosome-lysosome associated apoptosis and autophagy regulator 1)
- Entrep1 (endosomal transmembrane epsin interactor 1)
- Ifitm2 (interferon induced transmembrane protein 2)
- Laptm4b (lysosomal-associated protein transmembrane 4B)
- Litaf (LPS-induced TN factor)
- Mapkap1 (mitogen-activated protein kinase associated protein 1)
- Mcoln1 (mucolipin 1)
- Mr1 (major histocompatibility complex, class I-related)
- Mtmr4 (myotubularin related protein 4)
- Myof (myoferlin)
- Npc1 (NPC intracellular cholesterol transporter 1)
- Nsg2 (neuron specific gene family member 2)
- Ntrk1 (neurotrophic tyrosine kinase, receptor, type 1)
- Plekhm1 (pleckstrin homology and RUN domain containing M1)
- Psen2 (presenilin 2)
- Rilp (Rab interacting lysosomal protein)
- Slc29a3 (solute carrier family 29 (nucleoside transporters), member 3)
- Slc30a3 (solute carrier family 30 (zinc transporter), member 3)
- Slc31a2 (solute carrier family 31, member 2)
- Slc38a9 (solute carrier family 38, member 9)
- Slc39a14 (solute carrier family 39 (zinc transporter), member 14)
- Slc9a9 (solute carrier family 9 (sodium/hydrogen exchanger), member 9)
- Spaar (small regulatory polypeptide of amino acid response)
- Stoml1 (stomatin-like 1)
- Stx11 (syntaxin 11)
- Tmem163 (transmembrane protein 163)
- Tmem9 (transmembrane protein 9)
- Tspan15 (tetraspanin 15)
- Ubxn6 (UBX domain protein 6)
- Vamp8 (vesicle-associated membrane protein 8)
- Vopp1 (vesicular, overexpressed in cancer, prosurvival protein 1)
- Vps11 (VPS11, CORVET/HOPS core subunit)
- Vps13c (vacuolar protein sorting 13C)
- Vps18 (VPS18 CORVET/HOPS core subunit)
- Vps39 (VPS39 HOPS complex subunit)
- Wdr81 (WD repeat domain 81)
- Yipf1 (Yip1 domain family, member 1)
- Yipf2 (Yip1 domain family, member 2)
- Zmpste24 (zinc metallopeptidase, STE24)

Genes annotated directly: located in, ISS; IEA (6):
Slc30a4, Chmp2a, Tmem59, Vps16, Arl8a, Micall1

Genes annotated directly: located in, IEA; ISO (8):
- Anxa2 (annexin A2)
- Cdc50a (cell division cycle 50 P4-ATPase accessory subunit A)
- H2-DMb2 (histocompatibility 2, class II, locus Mb2)
- Snf8 (SNF8, ESCRT-II complex subunit, homolog (S. cerevisiae))
- Snx14 (sorting nexin 14)
- Tpcn2 (two pore segment channel 2)
- Tsg101 (tumor susceptibility gene 101)
- Vps33b (vacuolar protein sorting 33B)

Genes annotated directly: located in, IEA (25):
Chmp1b2, Mvb12a, Chmp1b, Vps37d, Rhob, Pld1, Vps33a, Osbpl9, Mvb12b, Osbpl11, Litafd, Mmd, Snx16, Vps37b, Ap5s1, Vps28, Vps37a, Mitd1, Vps37c, Ap5m1, Chmp2b, Galntl5, Chmp4c, Chmp3, Chmp6

Genes annotated directly: located in, ISO (9):
Anxa6, Anxa8, H2-Eb2, Ifitm1, Ifitm6, Ifitm7, Mcoln2, Stx7, Stx8

Genes annotated directly: is active in, IBA | located in, ISS; IEA; ISO (10):
Atp13a2 Atp13a3 Baiap3 H2-DMa H2-DMb1 Lamp1 Rmc1 Stard3 Stard3nl Wdr91

Complexes and other annotated entities (1):
- Ragulator complex: located in, NAS PMID:20381137

Further genes annotated to more specific terms (12):
Chmp7, Hgs, Gimap5, Pmel, Chmp5, Cd300lg, Rab27a, Sorl1, Rab27b, Ndfip2, Slc9a8, Chmp1a
